# TG(14:1(9Z)/20:2n6/14:1(9Z))

Organism: Homo sapiens
Source: Harmonizome dataset HMDB Metabolites of Enzymes
Set type: metabolite
Association: protein-metabolite associations by manual literature curation
Measurement: association by literature curation

Genes (34):
LIPA SLC27A1 LIPC LIPG MOGAT3 PNLIPRP1 CD36 CES1 MOGAT1 APOE LPL PNLIP APOA5 LIPE CPT1B CEL PNPLA3 APOA1 PNLIPRP2 DGAT2 APOB APOA4 PNPLA4 P4HB MOGAT2
APOC3 PLB1 LIPF DGAT1 CPT1A CPT2 MGLL MTTP CETP

Link: http://www.hmdb.ca/metabolites/HMDB48115
